Organism: Caenorhabditis elegans
Source: Alliance of Genome Resources disease annotations
Evidence codes: IEA electronic annotation

Associated genes (1):
- ras-1 (R-RAS related): implicated via orthology, IEA based on RRAS2 (Hsa)

Disease: Noonan syndrome 12
A Noonan syndrome characterized by macrocephaly, facial anomalies including hypertelorism, downslanting palpebral fissures, and low-set ears, and other Noonan syndrome features that has material basis in heterozygous mutation in the RRAS2 gene on chromosome 11p15.2.
Identifier: DOID:0112170
Synonyms: NS12; RRAS2-RELATED CONDITION
Parent terms: is a autosomal dominant disease; is a Noonan syndrome
